Gene list: scn2a
Species: Homo sapiens
Database: Harmonizome dataset GeneRIF Biological Term Annotations
Description: sodium channel, voltage gated, type II alpha subunit. Voltage-gated sodium channels are transmembrane glycoprotein complexes composed of a large alpha subunit with 24 transmembrane domains and one or more regulatory beta subunits. They are responsible for the generation and propagation of action potentials in neurons and muscle. This gene encodes one member of the sodium channel alpha subunit gene family. It is heterogeneously expressed in the brain, and mutations in this gene have been linked to several seizure disorders. Several alternatively spliced transcript variants of this gene have been described, but the full-length nature of some of these variants has not been determined. [provided by RefSeq, Jul 2008] (NCBI Entrez Gene Database, 6326)
Set type: biological term
Association: gene-biological term associations from literature-supported statements describing functions of genes
Measurement: association by literature curation

Genes (3):
- SCN3A (sodium voltage-gated channel alpha subunit 3)
- SCN2A (sodium voltage-gated channel alpha subunit 2)
- SCN1A (sodium voltage-gated channel alpha subunit 1)
